GO term: cellular response to epidermal growth factor stimulus
Species: Canis lupus familiaris
Database: Gene Ontology annotations
Description: Any process that results in a change in state or activity of a cell (in terms of movement, secretion, enzyme production, gene expression, etc.) as a result of an epidermal growth factor stimulus.
Identifier: GO:0071364
Synonyms: cellular response to EGF stimulus
Parent terms: is a response to epidermal growth factor; is a cellular response to growth factor stimulus
Aspect: biological process
Evidence codes: IBA biological aspect of ancestor; IEA electronic annotation; ISS sequence or structural similarity

Genes annotated directly (3):
- ERBB2 (erb-b2 receptor tyrosine kinase 2): involved in, ISS
- GAREM1 (GRB2 associated regulator of MAPK1 subtype 1): involved in, IBA; IEA
- SOX9 (SRY-box transcription factor 9): involved in, ISS

Genes annotated directly: involved in, IEA (15):
ZFP36L2 ZFP36 VIL1 PDPK1 PDE8A MARS1 SNAI2 SYAP1 DUSP3 ZPR1 IQGAP1 MED1 PLCG1 ZFP36L1 INPP5K
